Phenotype: decreased stress granule assembly during vegetative growth
Species: Schizosaccharomyces pombe
Database: PomBase single-locus phenotype annotations
Description: A cellular process phenotype observed in the vegetative growth phase of the life cycle in which stress granule assembly occurs to a lower extent than normal.
Identifier: FYPO:0007321
Synonyms: decreased cytoplasmic stress granule assembly during vegetative growth; decreased stress granule formation during vegetative growth; reduced stress granule assembly during vegetative growth
Parent terms: is a abnormal stress granule assembly during vegetative growth
Child terms with annotated genes: decreased stress granule assembly during cellular response to heat (5)

Genes whose perturbation gives this phenotype (4):
- puf1 (RNA-binding protein): puf1delta (deletion, microscopy) PMID:32071154
- puf2 (pumilio family RNA-binding protein Puf2): puf2delta (deletion, microscopy) PMID:32071154
- puf3 (pumilio family RNA-binding protein Puf3): puf3delta (deletion, microscopy) PMID:32071154
- puf4 (RNA-binding protein): puf4delta (deletion, microscopy) PMID:32071154

Further genes annotated to more specific terms (5):
rik1, ago1, nxt3, clr4, cpn1
